Organism: Homo sapiens
Source: miEAA, miRTarBase mature

microRNAs (153):
hsa-let-7a-5p, hsa-let-7b-5p, hsa-let-7c-5p, hsa-let-7d-5p, hsa-let-7e-5p, hsa-let-7f-5p, hsa-let-7g-5p, hsa-let-7i-5p, hsa-miR-103a-3p, hsa-miR-107, hsa-miR-1180-3p, hsa-miR-122-5p, hsa-miR-1227-3p, hsa-miR-1247-3p, hsa-miR-1252-3p, hsa-miR-1272, hsa-miR-141-3p, hsa-miR-144-5p, hsa-miR-17-3p, hsa-miR-1827, hsa-miR-183-5p, hsa-miR-191-5p, hsa-miR-192-5p, hsa-miR-19a-5p, hsa-miR-19b-1-5p,
hsa-miR-19b-2-5p, hsa-miR-200a-3p, hsa-miR-200a-5p, hsa-miR-200b-5p, hsa-miR-202-3p, hsa-miR-203b-3p, hsa-miR-2052, hsa-miR-21-5p, hsa-miR-215-5p, hsa-miR-219a-5p, hsa-miR-24-3p, hsa-miR-25-5p, hsa-miR-3065-5p, hsa-miR-3074-3p, hsa-miR-30a-3p, hsa-miR-30d-3p, hsa-miR-30e-3p, hsa-miR-3120-5p, hsa-miR-3122, hsa-miR-3148, hsa-miR-3154, hsa-miR-3170, hsa-miR-3178, hsa-miR-3184-5p, hsa-miR-331-5p,
hsa-miR-342-5p, hsa-miR-34a-5p, hsa-miR-34c-5p, hsa-miR-3529-3p, hsa-miR-3529-5p, hsa-miR-3609, hsa-miR-361-5p, hsa-miR-3659, hsa-miR-3662, hsa-miR-3689a-5p, hsa-miR-3689b-5p, hsa-miR-3689e, hsa-miR-3689f, hsa-miR-374c-3p, hsa-miR-379-5p, hsa-miR-3913-5p, hsa-miR-3924, hsa-miR-3927-3p, hsa-miR-3944-5p, hsa-miR-423-5p, hsa-miR-4260, hsa-miR-4284, hsa-miR-433-3p, hsa-miR-4445-5p, hsa-miR-4451,
hsa-miR-4458, hsa-miR-4470, hsa-miR-449a, hsa-miR-449b-5p, hsa-miR-4500, hsa-miR-450a-1-3p, hsa-miR-450a-2-3p, hsa-miR-4650-3p, hsa-miR-4651, hsa-miR-4661-3p, hsa-miR-4664-5p, hsa-miR-4668-5p, hsa-miR-4678, hsa-miR-4679, hsa-miR-4688, hsa-miR-4704-3p, hsa-miR-4709-3p, hsa-miR-4712-5p, hsa-miR-4716-3p, hsa-miR-4761-5p, hsa-miR-4782-3p, hsa-miR-485-5p, hsa-miR-486-3p, hsa-miR-494-3p, hsa-miR-499a-3p,
hsa-miR-499b-3p, hsa-miR-508-3p, hsa-miR-514a-3p, hsa-miR-514b-3p, hsa-miR-542-3p, hsa-miR-543, hsa-miR-544b, hsa-miR-545-3p, hsa-miR-548ac, hsa-miR-548ah-5p, hsa-miR-548as-3p, hsa-miR-548au-3p, hsa-miR-548bb-3p, hsa-miR-548d-3p, hsa-miR-548h-3p, hsa-miR-548z, hsa-miR-550b-2-5p, hsa-miR-5572, hsa-miR-6078, hsa-miR-608, hsa-miR-625-5p, hsa-miR-6499-5p, hsa-miR-651-5p, hsa-miR-6513-5p, hsa-miR-658,
hsa-miR-661, hsa-miR-6737-5p, hsa-miR-6743-5p, hsa-miR-6747-5p, hsa-miR-6755-5p, hsa-miR-6758-3p, hsa-miR-6766-3p, hsa-miR-6794-5p, hsa-miR-6812-5p, hsa-miR-6819-5p, hsa-miR-6831-5p, hsa-miR-6850-3p, hsa-miR-6855-5p, hsa-miR-6873-3p, hsa-miR-6884-5p, hsa-miR-6890-5p, hsa-miR-7-1-3p, hsa-miR-7-2-3p, hsa-miR-7112-5p, hsa-miR-7162-3p, hsa-miR-7515, hsa-miR-770-5p, hsa-miR-876-3p, hsa-miR-887-3p, hsa-miR-887-5p,
hsa-miR-9-5p, hsa-miR-942-5p, hsa-miR-98-5p

microRNA set: MDM4
